# ABL1 (ABL proto-oncogene 1, non-receptor tyrosine kinase)

Organism: Homo sapiens
Source: KEA3, prePPI library
Content: binding partners predicted by PrePPI

Interacting proteins (2597):
AAK1, AAR2, AATF, ABI1, ABI2, ABI3, ABI3BP, ABL1, ABL2, ABLIM3, ABR, ABRAXAS1, ACAP1, ACAP2, ACD, ACIN1, ACR, ACTA1, ACTC1, ACTN1, ACTN4, ACTR3, ACTR3B, ACVR1, ACVR1B,
ACVR1C, ACVR2A, ACVR2B, ACVRL1, ADAM15, ADAM17, ADCY3, ADCY6, ADCY7, ADCY9, ADD1, ADD2, ADGRB1, ADGRE5, ADIPOQ, ADNP, ADNP2, ADORA1, ADORA2A, ADRB2, ADRM1, AEBP1, AEN, AFAP1, AGAP1,
AGAP3, AGAP7P, AGFG2, AGGF1, AGO2, AGT, AGTR1, AGTR2, AHI1, AHSG, AIDA, AIFM1, AIRE, AKAP11, AKAP13, AKAP6, AKT1, AKT2, AKT3, ALDOA, ALK, ALKBH3, ALKBH8, ALPK2, ALPK3,
ALX3, AMHR2, AMIGO3, AMOT, AMPH, ANAPC10, ANAPC2, ANAPC4, ANAPC5, ANK1, ANKFY1, ANKK1, ANKLE2, ANKRA2, ANKRD16, ANKRD40, ANKRD52, ANKS1B, ANP32A, ANP32B, ANTXR1, AP2A1, AP2B1, AP2M1, APBA1,
APBB1, APBB2, APC, APEX1, APH1A, APLF, APLP1, APOE, APOL5, APP, APTX, AQP1, AQP2, AR, ARAF, ARAP1, ARAP3, ARFGAP1, ARFIP2, ARG2, ARHGAP1, ARHGAP10, ARHGAP17, ARHGAP26, ARHGAP27,
ARHGAP31, ARHGAP32, ARHGAP33, ARHGAP4, ARHGAP42, ARHGAP5, ARHGAP6, ARHGAP8, ARHGDIA, ARHGDIB, ARHGEF10, ARHGEF11, ARHGEF12, ARHGEF16, ARHGEF17, ARHGEF18, ARHGEF19, ARHGEF2, ARHGEF26, ARHGEF3, ARHGEF37, ARHGEF38, ARHGEF4, ARHGEF40, ARHGEF5,
ARHGEF6, ARHGEF7, ARHGEF9, ARID1A, ARID1B, ARID4A, ARPC1A, ARPC1B, ARRB1, ARRB2, ASAP1, ASAP2, ASB1, ASB16, ASF1A, ASH1L, ASPH, ASPHD1, ASPHD2, ATAD5, ATG4B, ATM, ATMIN, ATN1, ATP7A,
ATR, ATRIP, ATRX, ATXN1, ATXN2L, ATXN3, AURKA, AURKB, AURKC, AXIN1, AXL, AZU1, B2M, BABAM1, BABAM2, BACH2, BAG1, BAG3, BAG4, BAG5, BAG6, BAHD1, BAIAP2, BAIAP2L1, BAIAP2L2,
BAK1, BAP1, BARD1, BAX, BAZ1B, BAZ2A, BBS2, BCAR1, BCCIP, BCKDK, BCL10, BCL2, BCL2L1, BCL2L13, BCL3, BCL6, BCL9L, BCLAF1, BCOR, BCORL1, BCR, BDKRB2, BFAR, BGN, BID,
BIN1, BIN3, BIRC5, BIRC6, BLK, BLM, BMI1, BMP1, BMP10, BMP2K, BMP8B, BMPR1A, BMPR1B, BMPR2, BMX, BOC, BOK, BRAF, BRCA1, BRCA2, BRCC3, BRD1, BRD10, BRD3, BRD4,
BRD7, BRD8, BRD9, BRIP1, BRPF1, BRPF3, BRSK1, BRSK2, BSDC1, BTBD7, BTBD9, BTG2, BTK, BTRC, BUB1B, C1QTNF2, C2CD2, C3, C6, C9, CABIN1, CABLES1, CABLES2, CACNA2D1, CACNA2D2,
CAD, CADM1, CALCOCO1, CALR, CAMK1, CAMK1D, CAMK1G, CAMK2A, CAMK2B, CAMK2D, CAMK2G, CAMK4, CAMKK1, CAMKK2, CAMSAP1, CAMTA2, CAND1, CAP1, CAPG, CAPN10, CAPN7, CAPZA1, CAPZA2, CAPZA3, CAPZB,
CARHSP1, CASK, CASKIN1, CASP2, CASP3, CASP4, CASP6, CASP8, CASP8AP2, CASP9, CASS4, CAST, CAT, CAV1, CAV3, CBFA2T2, CBL, CBLB, CBLC, CBLL1, CBX4, CBX6, CCAR2, CCDC88A, CCK,
CCKBR, CCL11, CCL24, CCL26, CCM2, CCNA1, CCNA2, CCNB1, CCNB2, CCND1, CCND2, CCND3, CCNE1, CCNE2, CCNF, CCNG1, CCNG2, CCNH, CCNI, CCNK, CCNO, CCNT1, CCNT2, CCNY, CCNYL1,
CCS, CD151, CD19, CD2, CD226, CD27, CD28, CD2AP, CD3E, CD4, CD44, CD5, CD6, CD63, CD74, CD80, CD81, CD93, CD96, CDC14B, CDC16, CDC23, CDC25A, CDC25C, CDC27,
CDC34, CDC37, CDC42, CDC42BPA, CDC42BPB, CDC42BPG, CDC6, CDC7, CDH11, CDH13, CDH15, CDIP1, CDK1, CDK10, CDK11A, CDK11B, CDK12, CDK13, CDK14, CDK16, CDK17, CDK18, CDK2, CDK2AP1, CDK3,
CDK4, CDK5, CDK6, CDK7, CDK8, CDK9, CDKL1, CDKL3, CDKL4, CDKL5, CDKN1A, CDKN1B, CDKN2A, CDKN2B, CDKN2C, CDKN2D, CDKN3, CDON, CDT1, CEBPB, CELA1, CELSR1, CELSR3, CENPA, CENPS,
CEP164, CEP170, CEP170B, CEP192, CEP43, CEP97, CERT1, CFL1, CFLAR, CHAF1A, CHAF1B, CHD1, CHD1L, CHD2, CHD3, CHD4, CHD6, CHD8, CHEK1, CHEK2, CHERP, CHMP1A, CHRD, CHRNA3, CHRNA4,
CHRNA7, CHST10, CHST11, CHUK, CIDEA, CIDEB, CIDEC, CILK1, CISH, CIT, CIZ1, CKAP4, CKAP5, CLASP1, CLASP2, CLCF1, CLEC2L, CLIP1, CLK1, CLK2, CLK3, CLK4, CLSPN, CLSTN1, CLSTN2,
CLSTN3, CLTC, CLUH, CMA1, CNKSR3, CNN1, CNN2, CNN3, CNOT4, CNOT6, CNOT6L, CNR1, CNR2, CNTF, CNTFR, CNTN4, CNTN6, CNTNAP1, CNTRL, COG7, COL12A1, COL14A1, COL15A1, COL18A1, COL1A1,
COL20A1, COL4A3, COL6A1, COL6A2, COL7A1, COL8A1, COL8A2, COPB1, COQ10A, CORO1A, CORO2B, CPEB2, CPNE2, CPXM2, CRADD, CREB1, CREB3L2, CREBBP, CRIPTO, CRK, CRKL, CRTAM, CRY1, CRYAA, CSDE1,
CSF1, CSF1R, CSF2, CSK, CSMD2, CSNK1A1, CSNK1D, CSNK1E, CSNK1G1, CSNK1G2, CSNK1G3, CSNK2A1, CSNK2A2, CSNK2A3, CTBP1, CTCF, CTDSP2, CTNNA1, CTNNA2, CTNNB1, CTNND1, CTNND2, CTRB1, CTRB2, CTRC,
CTRL, CTSG, CTTN, CUL1, CUL2, CUL3, CUL4A, CUL4B, CUL5, CUL7, CUL9, CUX1, CX3CL1, CXCL1, CXCL12, CXXC1, CYP1A1, CYP27B1, CYTH1, CYTH2, CYTH3, DAAM1, DAAM2, DAB2, DAG1,
DAP3, DAPK1, DAPK2, DAPK3, DAPP1, DAXX, DBF4, DBN1, DBNL, DCAF5, DCBLD2, DCC, DCHS1, DCLK1, DCLK2, DCLK3, DCLRE1A, DCLRE1B, DCLRE1C, DCN, DCTN1, DCUN1D3, DDB1, DDB2, DDR1,
DDR2, DDX11, DDX19B, DDX20, DDX3X, DDX41, DDX42, DDX5, DEAF1, DEDD, DEDD2, DENND1A, DENND1B, DENND2B, DENND4B, DENND4C, DENND5A, DENND6A, DEPTOR, DFFA, DGCR2, DGCR8, DGKD, DGKZ, DHX30,
DHX9, DIABLO, DIAPH1, DIPK1A, DIPK1B, DIPK2B, DLAT, DLC1, DLG1, DLG2, DLG3, DLG5, DLGAP1, DLGAP2, DLGAP3, DLGAP4, DLX4, DMAP1, DMPK, DMTN, DNA2, DNASE1L2, DNM1, DNM2, DNM3,
DNMBP, DNMT1, DOCK1, DOCK2, DOCK3, DOCK4, DOCK5, DOCK7, DOHH, DOK1, DOK2, DOK3, DPF1, DPF2, DRD2, DRD5, DRG1, DSG2, DTL, DTX3L, DUSP10, DUSP15, DUSP6, DUSP7, DUSP8,
DVL2, DVL3, DYNC1H1, DYRK1A, DYRK1B, DYRK2, DYRK3, E2F1, E2F4, E2F6, ECM2, ECSIT, ECT2, EDIL3, EDN1, EDN2, EEF1E1, EEF1G, EEF2K, EEPD1, EFNA5, EFS, EGF, EGFR, EHD2,
EHMT1, EIF2A, EIF2AK1, EIF2AK3, EIF4EBP1, EIF5A, EIF5A2, EIF5AL1, ELANE, ELAVL1, ELF1, ELF4, ELK1, ELK3, ELK4, ELL, ELMO1, ELMO2, ELMO3, ELOA, ELP1, EMC1, EMC2, EML3, EML4,
EMSY, ENAH, ENG, EP300, EP400, EPAS1, EPB41, EPB41L1, EPB41L2, EPB41L3, EPB41L5, EPHA1, EPHA10, EPHA2, EPHA3, EPHA4, EPHA5, EPHA6, EPHA7, EPHA8, EPHB1, EPHB2, EPHB3, EPHB4, EPHB6,
EPO, EPS15, EPS8, EPS8L1, EPS8L2, EPS8L3, ERBB2, ERBB3, ERBB4, ERBIN, ERCC1, ERCC3, ERCC4, ERCC5, ERCC6, ERCC6L2, ERCC8, ERF, ERG, ERN1, ERN2, ERRFI1, ESPN, ESR1, ESYT1,
ETS1, ETV1, ETV3, ETV5, EVA1C, EVI5L, EVL, EWSR1, EXO1, EXOC3, EYA1, EYA2, EYA3, EYA4, EZR, F10, F2, F2R, F2RL2, F5, F7, F8A1, F9, FAAP100, FAAP24,
FADD, FAF1, FAF2, FAM110A, FANCA, FANCC, FANCD2, FANCE, FANCF, FANCG, FANCM, FASLG, FASTK, FAT1, FAT2, FAT3, FAT4, FBH1, FBLIM1, FBLN5, FBN1, FBXL16, FBXO31, FBXO45, FBXO6,
FCER1A, FCER2, FCHSD1, FCHSD2, FCMR, FEM1A, FEM1B, FER, FERMT1, FERMT2, FERMT3, FES, FGD1, FGD2, FGD3, FGD4, FGD5, FGD6, FGF10, FGF23, FGF7, FGFR1, FGFR2, FGFR3, FGFR4,
FGR, FHOD1, FHOD3, FICD, FKBP6, FKBP8, FLNA, FLNB, FLNC, FLOT2, FLRT2, FLT1, FLT3, FLT4, FMN1, FMNL1, FMNL3, FN1, FNBP1, FNDC1, FOS, FOXF2, FOXJ1, FOXK2, FOXL2,
FOXN3, FOXO1, FOXO3, FOXO4, FRK, FSCN1, FSCN2, FSD2, FTH1, FTL, FTMT, FTO, FUBP1, FUS, FUT8, FXN, FYB1, FYCO1, FYN, FZR1, G3BP2, GAB1, GAB2, GAB3, GABBR1,
GABPB1, GABPB2, GAD1, GADD45A, GADD45G, GAK, GAPVD1, GAS1, GAS2L3, GAS7, GBF1, GCH1, GDNF, GFI1, GFI1B, GGA3, GH1, GHR, GHSR, GIMAP5, GIN1, GIT1, GIT2, GJD3, GLA,
GLI2, GLI3, GLIS3, GLRA3, GMEB2, GMIP, GML, GNA11, GNA12, GNAI2, GNAQ, GNAS, GNB1, GNB2, GNL1, GNS, GPR132, GPR139, GPR45, GPR65, GPX1, GPX3, GRAP, GRAP2, GRAPL,
GRB10, GRB14, GRB2, GRID2IP, GRIK2, GRIN2D, GRIP2, GRK2, GRK3, GRK4, GRK5, GRK6, GSC, GSK3A, GSK3B, GSN, GSPT1, GSTZ1, GSX2, GTF2F1, GTF2H1, GTF2H2C, GTF2H3, GTF2H4, GTF2I,
GTF2IRD1, GTF3A, GTSE1, GUCD1, GUCY2C, GUCY2D, GZMA, GZMB, GZMH, GZMM, H2AX, HABP2, HBP1, HCFC1, HCK, HCLS1, HCN2, HCRTR2, HDAC1, HDAC2, HDAC3, HDAC4, HDAC6, HDAC7, HECTD3,
HEPACAM, HERC1, HERC2, HERPUD1, HERPUD2, HEXA, HGF, HGS, HHEX, HIF1A, HINFP, HIP1, HIPK1, HIPK2, HIPK3, HIRA, HIVEP1, HMG20B, HMGB1, HMGB2, HMGB3, HMOX1, HMX3, HNF1A, HNRNPM,
HNRNPR, HOOK3, HOXB9, HOXC6, HOXC8, HOXD10, HPN, HPX, HRAS, HRH1, HSF1, HSP90AA1, HSP90AB1, HSP90B1, HSPA1L, HSPA2, HSPA4, HSPA5, HSPA8, HSPA9, HSPD1, HSPE1, HSPG2, HTATIP2, HTATSF1,
HTR2B, HTRA2, HTT, HUS1, HUWE1, HYOU1, IFI16, IFNA2, IFNAR1, IFNAR2, IFNB1, IFNG, IFNL1, IFT140, IGF1, IGF1R, IGF2R, IGFBP3, IGFBP4, IGHMBP2, IGSF11, IKBKB, IKBKE, IKBKG, IL11,
IL12A, IL12B, IL12RB1, IL12RB2, IL1B, IL2, IL20, IL21, IL22, IL22RA2, IL27RA, IL3, IL31RA, IL4, IL5, IL6, IL6R, IL6ST, IL7R, ILF3, ILK, ILKAP, INF2, ING4, ING5,
INHBA, INPP5D, INPP5J, INPP5K, INPPL1, INS, INSR, INSRR, INTS3, IP6K1, IQUB, IRAK1, IRAK2, IRAK3, IRAK4, IRF2, IRF3, IRS1, IRS2, ISLR, ITCH, ITGA1, ITGA11, ITGA2, ITGA3,
ITGA4, ITGA5, ITGA6, ITGA7, ITGA9, ITGAV, ITGB1, ITGB2, ITGB3, ITGB4, ITGB5, ITK, ITM2B, ITSN1, ITSN2, JAK1, JAK2, JAK3, JARID2, JMY, JUN, KALRN, KANK1, KANSL3, KAT14,
KAT2A, KAT5, KAT6A, KAT7, KATNB1, KCNA5, KCNK12, KCNK15, KCNK4, KCNN1, KCTD13, KCTD2, KDM1A, KDM4B, KDM5B, KDM5C, KDM6B, KDR, KHDRBS1, KIN, KIRREL1, KIT, KITLG, KLC1, KLC2,
KLC4, KLF10, KLF13, KLK1, KLK10, KLK13, KLK3, KLK4, KLK5, KLK6, KLK7, KLK8, KLKB1, KLRK1, KMT2B, KMT2E, KMT5A, KPNA1, KPNA2, KRAS, KSR1, KSR2, L1CAM, L3MBTL2, LAG3,
LALBA, LAMB1, LAMB2, LAMC1, LARP4B, LARS1, LASP1, LATS1, LATS2, LCK, LCP1, LDB1, LEPR, LGALS12, LIF, LIFR, LIG1, LIG3, LIG4, LIMA1, LIMCH1, LIMK1, LIMK2, LMOD1, LMOD3,
LMTK1, LMTK2, LMTK3, LOXL2, LOXL4, LPAR1, LPIN2, LPP, LRBA, LRCH1, LRCH3, LRFN3, LRGUK, LRP1, LRP2, LRRC41, LRRC47, LRRC59, LRRCC1, LRRK1, LRRK2, LRRN2, LSAMP, LSM10, LSM11,
LTBP2, LTBP3, LTK, LYN, LYST, LYZ, LYZL1, LYZL2, LYZL4, LYZL6, MACF1, MAD2L1, MADD, MAFK, MAGI1, MAGT1, MAK, MAK16, MAMDC2, MANEAL, MAP1B, MAP1LC3A, MAP1S, MAP2K1, MAP2K2,
MAP2K3, MAP2K5, MAP2K6, MAP2K7, MAP3K1, MAP3K10, MAP3K11, MAP3K12, MAP3K14, MAP3K2, MAP3K20, MAP3K21, MAP3K3, MAP3K4, MAP3K5, MAP3K6, MAP3K7, MAP3K9, MAP4, MAP4K1, MAP4K2, MAP4K3, MAP4K4, MAP4K5, MAP6D1,
MAPK1, MAPK10, MAPK11, MAPK12, MAPK13, MAPK14, MAPK15, MAPK3, MAPK4, MAPK7, MAPK8, MAPK8IP1, MAPK8IP2, MAPK8IP3, MAPK9, MAPKAPK2, MAPKAPK3, MAPKAPK5, MAPKBP1, MAPRE1, MAPRE2, MAPRE3, MAPT, MARK1, MARK2,
MARK3, MARK4, MASP2, MAST1, MAST2, MAST3, MAST4, MASTL, MATK, MAU2, MAVS, MAZ, MBD1, MBD3, MBD4, MBP, MCAM, MCF2, MCF2L, MCL1, MCM7, MDC1, MDM2, MDM4, MECP2,
MED1, MED12, MED14, MED15, MED16, MED25, MED26, MEIS2, MELK, MEN1, MEPCE, MERTK, MET, METTL16, MEX3D, MFGE8, MFHAS1, MFN2, MIA2, MIA3, MICAL1, MICALL1, MID1, MIDN, MIF,
MINK1, MIS18BP1, MKI67, MKNK2, MLH1, MLH3, MLKL, MLLT1, MLST8, MMP14, MMS19, MNAT1, MNMIP1, MOCS3, MORC2, MORC3, MOS, MOSPD3, MPG, MPP3, MPP7, MRAS, MRE11, MRPL44, MRPS35,
MRPS9, MSH2, MSH3, MSH4, MSH5, MSH6, MSN, MSX1, MSX2, MTA1, MTA2, MTBP, MTHFD1L, MTMR3, MTOR, MTSS1, MUC1, MUL1, MUS81, MUSK, MUTYH, MXRA5, MYC, MYCBP2, MYH10,
MYH11, MYH9, MYL2, MYL6, MYL6B, MYL7, MYLIP, MYLK2, MYLK3, MYO16, MYO1E, MYO7B, MYO9B, MYOF, MYOM1, N4BP2L1, NAA10, NAA15, NAA25, NAA50, NABP1, NABP2, NACC1, NARS1, NBAS,
NBEA, NBN, NBR1, NCAN, NCF1, NCF1B, NCK1, NCK2, NCKAP5, NCKIPSD, NCOA3, NCOA6, NCOR1, NCOR2, NCR1, NCSTN, NDNF, NDUFS3, NEB, NEBL, NECTIN2, NEDD4, NEDD4L, NEDD9, NEGR1,
NEIL1, NEIL2, NEIL3, NEK1, NEK10, NEK11, NEK2, NEK3, NEK4, NEK5, NEK6, NEK8, NEK9, NELFB, NELL1, NET1, NEXN, NF1, NF2, NFASC, NFAT5, NFATC1, NFATC3, NFE2L1, NFKB1,
NFKBIA, NFS1, NFX1, NFYC, NGEF, NGFR, NHEJ1, NHSL3, NIBAN1, NID1, NID2, NIM1K, NIPBL, NISCH, NKX2-1, NKX2-5, NLK, NLRP1, NMT1, NMT2, NOD1, NOD2, NOL8, NONO, NOSIP,
NOSTRIN, NOTCH1, NOTCH2, NOTCH3, NOTCH4, NOX5, NOXA1, NPAS2, NPAT, NPHP1, NPHP4, NPM1, NPR1, NPR2, NPVF, NR2C2, NR2F2, NR4A1, NR4A2, NR4A3, NRAP, NRAS, NRBP1, NRBP2, NRCAM,
NRL, NRP1, NRP2, NSD1, NSMCE2, NTHL1, NTM, NTN1, NTRK1, NTRK2, NTRK3, NUAK1, NUAK2, NUB1, NUMA1, NXPH3, OGG1, OGN, OPHN1, ORC1, OS9, OSBPL5, OSM, OTOR, OXA1L,
OXSR1, P2RX7, P4HA1, P4HA2, PACSIN1, PACSIN2, PACSIN3, PADI6, PAFAH1B1, PAG1, PAK1, PAK2, PAK3, PAK4, PAK5, PAK6, PALLD, PALS1, PALS2, PARD3, PARK7, PARP1, PARP2, PARP3, PARP4,
PARVA, PASK, PAX3, PAX6, PBRM1, PBX1, PCDH18, PCDH7, PCDHA7, PCDHB10, PCDHGA3, PCDHGC3, PCDHGC4, PCDHGC5, PCGF2, PCLO, PCNA, PCSK9, PDCD5, PDCD6, PDE10A, PDE2A, PDE4D, PDE7A, PDE8A,
PDGFA, PDGFB, PDGFC, PDGFD, PDGFRA, PDGFRB, PDHX, PDIA2, PDIK1L, PDK1, PDK2, PDK3, PDK4, PDLIM3, PDLIM7, PDPK1, PDPK2P, PEA15, PEAK1, PECAM1, PFDN4, PFN1, PFN2, PFN3, PFN4,
PGAP2, PHACTR3, PHETA1, PHF21A, PHKG1, PHKG2, PHLDA3, PI4KB, PIAS1, PIAS2, PIAS4, PIDD1, PIK3AP1, PIK3R1, PIK3R2, PIK3R3, PIK3R4, PIM1, PIM2, PIM3, PINK1, PITPNM1, PKD1, PKDCC, PKIA,
PKM, PKMYT1, PKN1, PKN2, PKN3, PKNOX1, PKNOX2, PLA2G1B, PLAGL1, PLAGL2, PLAT, PLCB2, PLCE1, PLCG1, PLCG2, PLEK2, PLEKHA2, PLEKHA7, PLEKHD1, PLEKHF1, PLEKHG2, PLEKHG5, PLEKHM1, PLEKHO1, PLG,
PLK1, PLK2, PLK3, PLK4, PLOD1, PLPPR2, PLSCR1, PLXNC1, PML, PMS1, PMS2, PMS2CL, PMS2P1, PMS2P11, PMS2P2, PMS2P5, PNKP, POLA1, POLD1, POLD3, POLE, POLH, POLI, POLK, POLL,
POLN, POLR2A, POMK, POPDC1, POR, POSTN, POU2F1, PPFIA1, PPFIA2, PPFIA4, PPFIBP1, PPFIBP2, PPIL2, PPM1B, PPM1D, PPM1G, PPP1CA, PPP1CB, PPP1R12C, PPP1R13B, PPP1R13L, PPP1R18, PPP1R2, PPP1R9B, PPP2CA,
PPP2R1A, PPP2R3B, PPP2R5C, PPP3CA, PPP3CC, PPP4R1, PPP5C, PPP6C, PRDM4, PRDX1, PREX1, PRICKLE3, PRKAA1, PRKAA2, PRKAB1, PRKACA, PRKACB, PRKACG, PRKAR1B, PRKAR2A, PRKAR2B, PRKCA, PRKCB, PRKCD, PRKCE,
PRKCG, PRKCH, PRKCI, PRKCQ, PRKCZ, PRKD1, PRKD2, PRKD3, PRKDC, PRKG1, PRKG2, PRKN, PRKRA, PRKX, PRLR, PRMT2, PRMT5, PRMT7, PROC, PRODH, PROX1, PRP4K, PRPF19, PRR12, PRRC2B,
PRRX1, PRSS1, PRSS2, PRSS22, PRSS3, PRSS3P2, PRSS45P, PRSS56, PRTN3, PRUNE2, PRX, PSEN1, PSEN2, PSIP1, PSKH1, PSMA4, PSMA7, PSMD1, PSMD10, PSMD11, PSMD2, PSMD3, PSMD4, PSMD5, PSME3,
PSTPIP1, PTBP1, PTBP3, PTEN, PTGES3, PTK2, PTK2B, PTK6, PTK7, PTP4A1, PTP4A2, PTP4A3, PTPDC1, PTPN1, PTPN11, PTPN12, PTPN14, PTPN18, PTPN2, PTPN21, PTPN22, PTPN23, PTPN3, PTPN4, PTPN6,
PTPN9, PTPRA, PTPRC, PTPRE, PTPRF, PTPRG, PTPRH, PTPRM, PTPRO, PTPRS, PVR, PWWP3A, PXDN, PXK, PXN, PYCARD, PYGO2, RAB11FIP3, RAB27A, RAB3D, RABGAP1, RABL6, RAC1, RAC2, RACGAP1,
RAD1, RAD17, RAD18, RAD21, RAD23A, RAD23B, RAD50, RAD51, RAD51D, RAD52, RAD54B, RAD54L, RAD54L2, RAD9A, RAF1, RALA, RALBP1, RALGAPB, RALGDS, RAN, RANBP10, RANBP9, RAPGEF1, RAPGEF2, RAPGEF6,
RAPH1, RASA1, RASA3, RASGRF1, RASGRF2, RASSF1, RB1, RBBP4, RBBP7, RBCK1, RBL1, RBL2, RBM10, RBM14, RBM38, RBM42, RBM5, RBMS1, RBMS3, RBPJ, RBPMS, RCAN1, RCC1, RCN3, RCOR1,
RDM1, RDX, RECQL, RECQL5, RELA, RELN, REPIN1, REPS1, RERE, RET, REV1, RFC1, RFC2, RFC4, RFC5, RFWD3, RFX1, RFX2, RGS20, RGS3, RHBDD2, RHOA, RHOG, RHOJ, RHOQ,
RHOU, RICTOR, RIMBP2, RIMBP3, RIMBP3B, RIMS1, RIMS2, RIN1, RIN2, RIN3, RINT1, RIOK3, RIPK1, RIPK2, RIPK3, RND1, RND3, RNF10, RNF111, RNF123, RNF168, RNF216, RNF24, RNF4, RNF41,
RNF7, RNF8, ROBO1, ROCK1, ROCK2, ROR1, ROR2, ROS1, RPA1, RPA2, RPA4, RPL11, RPL37, RPL6, RPLP1, RPN1, RPP38, RPRD2, RPS21, RPS27L, RPS3, RPS3A, RPS6, RPS6KA1, RPS6KA2,
RPS6KA3, RPS6KA4, RPS6KB1, RPS6KB2, RPS6KC1, RPTOR, RREB1, RRM2B, RTF2, RTN4, RTN4RL1, RUNX1, RUNX3, RUSC2, RYBP, RYK, SACK1D, SACK1G, SAMD1, SAMD4B, SAMSN1, SART1, SASH1, SASH3, SATB1,
SATB2, SBF1, SBF2, SBK1, SCAF4, SCAF8, SCAP, SCARA5, SCARB1, SCARF2, SCMH1, SCYL1, SCYL2, SCYL3, SDK2, SELENON, SEMA4C, SEMA4D, SEMA4G, SEMA5A, SEMA7A, SENP1, SEPSECS, SEPTIN2, SEPTIN9,
SESN1, SESN2, SESN3, SET, SETD1A, SETD2, SETD5, SETMAR, SETX, SF1, SF3B4, SFN, SFPQ, SFRP2, SGK3, SGSM2, SGSM3, SGTA, SH2B2, SH2D1A, SH2D3A, SH2D3C, SH2D4A, SH2D5, SH2D6,
SH2D7, SH3BP1, SH3BP2, SH3BP4, SH3D19, SH3GL1, SH3GL2, SH3GL3, SH3GLB1, SH3GLB2, SH3KBP1, SH3PXD2A, SH3PXD2B, SH3RF1, SH3RF2, SH3RF3, SH3TC1, SH3TC2, SH3YL1, SHANK1, SHANK2, SHANK3, SHB, SHC1, SHC3,
SHD, SHE, SHPRH, SHROOM1, SHROOM2, SHROOM3, SIK1, SIK2, SIK3, SIN3A, SIPA1, SIRT1, SIX2, SIX4, SKA2, SKAP1, SKI, SKIDA1, SKP2, SLA, SLA2, SLAMF7, SLBP, SLC24A1, SLC24A3,
SLC30A9, SLC9A2, SLIT2, SLK, SLX4, SMAD1, SMAD2, SMAD3, SMAD4, SMAD6, SMAD7, SMAP2, SMARCA2, SMARCA4, SMARCAD1, SMARCAL1, SMARCB1, SMARCC1, SMARCC2, SMARCD1, SMARCE1, SMC1A, SMC2, SMC3, SMC4,
SMC6, SMG1, SMG5, SMG6, SMNDC1, SMPD2, SNAPC4, SNCA, SNED1, SNRK, SNX12, SNX15, SNX17, SNX3, SNX33, SNX6, SNX8, SNX9, SOCS1, SOCS3, SOCS5, SORBS1, SORBS2, SORBS3, SOS1,
SOS2, SOX11, SOX12, SOX6, SOX7, SOX8, SP1, SP100, SP2, SPACA3, SPACA5, SPAG9, SPAST, SPATA13, SPECC1L, SPOCK1, SPOCK3, SPON1, SPON2, SPOP, SPOPL, SPPL2B, SPRED2, SPRED3, SPRR2A,
SPTA1, SPTAN1, SPTB, SPTBN1, SPTBN2, SPTBN4, SPTBN5, SQSTM1, SRA1, SRC, SRCAP, SRCIN1, SRF, SRGAP1, SRGAP2, SRGAP3, SRMS, SRPK2, SRPX2, SSH1, SSH2, SSRP1, SSTR3, ST14, STAC,
STAC2, STAC3, STAM, STAP2, STAT1, STAT2, STAT3, STAT5A, STAT5B, STIM1, STIM2, STK11, STK16, STK17A, STK17B, STK24, STK25, STK3, STK32A, STK32B, STK32C, STK35, STK36, STK38, STK38L,
STK4, STK40, STKLD1, STMN3, STON2, STRADA, STUB1, STX16, STX2, STYK1, SUB1, SUMO1, SUMO2, SUMO3, SUN1, SUN2, SUPT16H, SUPT5H, SUPT6H, SUV39H2, SVIL, SYDE1, SYK, SYMPK, SYNJ1,
SYNJ2, TAB2, TACR1, TAF1, TAF1L, TAF2, TAF4, TAF5, TAF5L, TAF6, TAF9, TAMALIN, TANC2, TAOK1, TAOK2, TAOK3, TAP2, TBC1D10A, TBC1D10B, TBC1D14, TBC1D16, TBC1D17, TBC1D2, TBC1D22A, TBC1D22B,
TBC1D23, TBC1D24, TBC1D2B, TBC1D5, TBC1D9, TBC1D9B, TBCE, TBCK, TBL1X, TBX3, TBX5, TCAP, TCEA1, TCEA2, TCERG1, TCF25, TCF3, TCF7L2, TCIRG1, TDG, TDRD1, TDRD5, TEAD1, TEAD2, TEAD3,
TEAD4, TEC, TECPR1, TEK, TENT4A, TEP1, TERF1, TERF2, TERF2IP, TERT, TESK2, TEX14, TFAP4, TFDP1, TFG, TGFB1, TGFB1I1, TGFB3, TGFBR1, TGFBR2, TGIF1, TGOLN2, THBS2, THBS3, THBS4,
THRA, TIAM1, TIAM2, TICAM1, TICRR, TIE1, TIGD3, TIMELESS, TIMM44, TIMP2, TIPIN, TIPRL, TLE3, TLK1, TLK2, TLN1, TLN2, TLR4, TMEM161A, TMEM214, TMEM74B, TMF1, TMOD1, TMPO, TMPRSS11A,
TMPRSS11B, TMPRSS11D, TMPRSS11F, TMPRSS15, TMUB1, TMUB2, TNF, TNFAIP1, TNFRSF10A, TNFRSF10B, TNFRSF14, TNFRSF19, TNFRSF25, TNFRSF9, TNFSF10, TNFSF14, TNFSF8, TNIK, TNK1, TNK2, TNKS, TNKS2, TNNI1, TNNI2, TNNI3K,
TNRC18, TNRC6A, TNS1, TNXB, TOMM34, TOP1, TOP2A, TOPBP1, TOPORS, TP53, TP53BP1, TP53BP2, TP53I3, TP63, TP73, TPBG, TPM1, TPSAB1, TPSB2, TPST1, TPST2, TPTE, TRADD, TRAF2, TRAF3,
TRAF5, TRAF6, TRAF7, TRANK1, TRAPPC12, TREX1, TREX2, TRIB2, TRIB3, TRIM28, TRIM39, TRIM46, TRIM9, TRIO, TRIOBP, TRIP10, TRPM7, TRRAP, TSC1, TSC2, TSKS, TSPAN14, TSPAN15, TSPAN9, TSPYL2,
TTBK2, TTC1, TTC28, TTC5, TTF1, TTLL1, TTLL3, TUB, TUBB, TUBB4B, TULP4, TUSC3, TWF1, TWNK, TXK, TXNIP, TYK2, TYMS, UACA, UBASH3B, UBC, UBD, UBE2A, UBE2B, UBE2D3,
UBE2L3, UBE2V1, UBE2V2, UBE3B, UBFD1, UBL4A, UBL7, UBP1, UBQLN1, UBQLN2, UBQLN4, UBR2, UBR4, UBR5, UBTD1, UBTD2, UHMK1, UHRF1, UHRF2, UIMC1, ULK1, ULK2, ULK3, UNC13B, UNC13D,
UPF1, URI1, USF2, USH1C, USP10, USP11, USP22, USP28, USP31, USP39, USP6NL, USP7, USP8, UTRN, UVRAG, VARS1, VAV1, VAV2, VAV3, VCAM1, VCL, VCP, VCPIP1, VDR, VEGFA,
VEGFB, VIL1, VPREB1, VRK3, VSX2, VTN, WAS, WASF1, WASF2, WASL, WBP2NL, WDR33, WDR44, WDR5, WDR6, WDTC1, WEE1, WFS1, WIPF1, WIZ, WNK1, WNK2, WRN, WRNIP1, WT1,
WWOX, WWP2, XAB2, XIAP, XPA, XPC, XPO1, XRCC1, XRCC2, XRCC3, XRCC4, XRCC5, XRCC6, YAP1, YBX3, YES1, YTHDC1, YWHAB, YWHAE, YWHAG, YWHAH, YWHAQ, YWHAZ, YY1, ZAP70,
ZBTB38, ZCCHC14, ZDHHC16, ZEB1, ZEB2, ZER1, ZFP36L2, ZFPM2, ZFYVE26, ZFYVE9, ZHX2, ZMAT3, ZMIZ1, ZMYM3, ZMYND11, ZNF202, ZNF318, ZNF496, ZNF746, ZNF76, ZNF768, ZNF8
